Set: TG(18:4(6Z,9Z,12Z,15Z)/18:3(6Z,9Z,12Z)/18:4(6Z,9Z,12Z,15Z))
Species: Homo sapiens
Database: Harmonizome dataset HMDB Metabolites of Enzymes
Link: http://www.hmdb.ca/metabolites/HMDB55453
Set type: metabolite
Association: protein-metabolite associations by manual literature curation
Measurement: association by literature curation

Genes (34):
APOA1 CES1 MGLL MOGAT1 CEL P4HB CD36 LIPG PNPLA4 CETP PNLIPRP1 CPT2 DGAT2 DGAT1 PNPLA3 MOGAT3 PNLIPRP2 MOGAT2 APOB LIPE APOA4 APOE APOC3 LPL SLC27A1
LIPF LIPC MTTP LIPA PNLIP CPT1A CPT1B APOA5 PLB1
